GO term: chylomicron binding
Species: Macaca mulatta
Database: Gene Ontology annotations
Description: Binding to a chylomicron, a large lipoprotein particle (diameter 75-1200 nm) composed of a central core of triglycerides and cholesterol surrounded by a protein-phospholipid coating. The proteins include one molecule of apolipoprotein B-48 and may include a variety of apolipoproteins, including APOAs, APOCs and APOE.
Identifier: GO:0035478
Parent terms: is a lipoprotein particle binding
Aspect: molecular function
Evidence codes: IBA biological aspect of ancestor

Genes annotated directly (1):
- GPIHBP1 (glycosylphosphatidylinositol anchored high density lipoprotein binding protein 1): enables, IBA
